ANKLE2
Homo sapiens, miEAA, NPInter mature

microRNAs (20):
hsa-miR-3141, hsa-miR-149-3p, hsa-miR-616-3p, hsa-miR-3065-3p, hsa-miR-1178-3p, hsa-miR-361-3p, hsa-miR-383-5p, hsa-miR-589-3p, hsa-miR-2115-3p, hsa-miR-1248, hsa-miR-495-3p, hsa-miR-514a-3p, hsa-miR-570-3p, hsa-miR-514b-3p, hsa-miR-34a-3p, hsa-miR-3135a, hsa-miR-129-2-3p, hsa-miR-1291, hsa-miR-657, hsa-miR-151a-3p
